deoxynucleoside phosphate kinase activity, ATP as phosphate donor
Mus musculus, Gene Ontology annotations

Catalysis of the reaction: a 2'-deoxyribonucleoside 5'-phosphate + ATP = a 2'-deoxyribonucleoside 5'-diphosphate + ADP.

Identifier: GO:0047507
Parent terms: is a phosphotransferase activity, phosphate group as acceptor; is a nucleobase-containing compound kinase activity
Child terms with annotated genes: dTMP kinase activity (2); dCMP kinase activity (6); dAMP kinase activity (3); dUMP kinase activity (2)
Aspect: molecular function
Evidence codes: IBA biological aspect of ancestor

Genes annotated directly (1):
- Cmpk2 (cytidine/uridine monophosphate kinase 2): enables, IBA

Further genes annotated to more specific terms (7):
- Cmpk1 (cytidine/uridine monophosphate kinase 1)
- Ak4 (adenylate kinase 4)
- Ak1 (adenylate kinase 1)
- Ak7 (adenylate kinase 7)
- Dtymk (deoxythymidylate kinase)
- Ak8 (adenylate kinase 8)
- Ak9 (adenylate kinase 9)
